# ZNF544 (zinc finger protein 544)

Organism: Homo sapiens
Source: ChEA3 tissue library, heart
Content: genes co-expressed with the factor in samples of this tissue

Co-expressed genes (300):
DCAF16, ZNF765, TAF1, GTF2H2, THADA, ZNF486, ZNF440, CEP41, ERCC4, SANBR, ZNF100, RP11-484L7.2, DUSP19, SLC35E3, DCDC1, ZNF320, RP11-586D19.1, ZNF566, APOBEC3G, EFCAB11, ZBTB40, C12orf76, ZNF585A, TYW5, INIP,
MOCS3, SEC14L6, TNFRSF9, ATP10B, FBXO24, ZNF677, SLC19A3, PLEKHD1, ZNF253, SGK3, ZNF785, CTD-3105H18.18, GPN2, CCDC125, CEP76, TAF8, ANKRD36B, C16orf95, GCNT3, ZNF345, ZNF724, PRKD3, SSUH2, NAV3, FNTA,
KRT15, COQ7, AP1G1, DDX25, MTBP, TSPEAR, SIGLEC14, ZNF583, PRDM7, SMCR8, TMEM191C, NIBAN3, ADH4, GOLGA2P5, CATSPERG, MDS2, NME6, CD101, RPS6KA5, TMEM68, POC1B, B3GALT1, KCNJ10, RP11-212P7.1, PSD4,
TONSL, ST7L, ZNF83, TRIQK, RP11-451G4.2, RRP8, ADAT1, CEP135, MAGIX, NT5DC3, NEIL3, ZNF439, USP54, FAM161A, EYS, PRELID3A, ACTG1P9, KCNC2, GADL1, FAM111A, NTRK3, GTF2IP13, SGO2, MCF2L2, ANKMY1,
RPAP2, SLC27A5, RP11-386I23.1, ACBD7, RP11-526A4.1, SLC26A8, ELAPOR1, NEK2, GALR1, SCUBE1, GALK2, ZNF419, SLIRP, BRPF1, ZNF114, OTOA, KLF2P4, GSG1, DAB1, CLCN2, ZNF556, FRRS1L, TRPV1, SLC51A, HERPUD2,
RGS8, CFAP74, RP11-52B19.10, MRI1, INPP5F, AP003068.18, PROSER3, RIMKLBP2, LRTOMT, EPB41L4A, CASP8, TSPAN19, FAM90A24, ZFR2, PSMG3, ADARB1, SDCCAG8, MAP3K15, LAX1, DYNC2LI1, RBMXL1, EVPL, ZNF260, ARHGAP8, PLEKHA2,
KCNAB3, ARHGEF39, KB-1980E6.2, AK7, GSDMA, PCDHA9, CLLU1, RAET1E, ACER3, KIF18B, KLK10, AP1S3, REXO1L1P, SDR42E1, SPATA21, STAR, RP11-402K9.1, RP11-820K3.3, SLC7A14, RP3-499B10.3, UPP2, PTRH1, GCM1, HMGB1P8, ANKRD36BP2,
NBPF20, RFLNB, POLN, PAAF1, ETF1P2, IFT20, CCL28, TSSK1A, ABCC2, TENM1, SPATA31C1, NRDE2, FUT3, MROH8, PARP16, ASB7, AC083899.1, GNG3, MPZL3, RPS11P6, SLC9A4, TEX101, DNAL1, DHODH, ARSK,
SCML4, MZB1, RP11-270M14.1, SULT1C4, DISP1, TDRD12, CPB2, EEF1A1P4, RNF212, CIROZ, FAM9B, AC008686.1, RP11-726G1.1, CSAD, TTPA, RP11-334E6.2, CNBD2, RPL21P135, PNPLA1, CHIAP2, ZNF687, CACNA1B, KCNV2, TP53AIP1, ZFP64,
RP13-130D24.1, RP11-1016B18.1, KRT18P59, RAET1K, UGT1A10, TGFA, C4orf36, SIPA1L3, SLC6A11, KRT8P11, ARHGAP42P4, CD70, RP11-331G2.6, PDILT, OTOG, USP9YP3, GFRAL, AC007551.2, CEP295, AGGF1P3, GAPDHP20, SHC1P2, PATE1, CFAP46, CKAP2P1,
SLC25A38P1, PPP1R26P2, RP11-98P2.1, HSP90AA2P, RP11-160H12.3, RPSAP69, AMDHD1, MS4A4E, RP11-294C11.8, RPSAP5, DDX6P2, KRTAP5-5, RP11-28O3.1, RP11-15H7.2, AC009518.2, OR7D1P, SIGLEC21P, RP11-72M10.8, OR14C36, OR11H6, KRT76, FRMPD2B, ZNF33CP, OPN1MW, DUX4L19,
PKMP5, PSMD12, BMP8B, TNRC18P3, SWSAP1, USP33, UBASH3A, SLC16A2, MAP1LC3C, DEF6, RNASE10, PSG6, NOS2P3, EMC4, MANSC1, P2RX3, ZCWPW2, CAMK1G, POLQ, TRPV4, SPC25, STAP2, CRYBB2P1, SLC38A11, IKBKE
